Organism: Canis lupus familiaris
Source: Gene Ontology annotations
Aspect: biological process
Evidence codes: IBA biological aspect of ancestor; IEA electronic annotation; ISS sequence or structural similarity

Genes annotated directly (2):
- CD177 (CD177 molecule): involved in, IBA; IEA
- TIMP1 (TIMP metallopeptidase inhibitor 1): involved in, IEA; ISS

Further genes annotated to more specific terms (6):
- CD63 (CD63 molecule)
- SERPINE1 (serpin family E member 1)
- LIMS1 (LIM zinc finger domain containing 1)
- PHACTR4 (phosphatase and actin regulator 4)
- LIMS2 (LIM zinc finger domain containing 2)
- VTN (vitronectin)

GO term: regulation of integrin-mediated signaling pathway
Any process that modulates the frequency, rate or extent of integrin-mediated signaling pathway.
Identifier: GO:2001044
Synonyms: regulation of integrin-mediated signalling pathway
Parent terms: is a regulation of signal transduction
Regulates: regulates integrin-mediated signaling pathway
Child terms with annotated genes: negative regulation of integrin-mediated signaling pathway (2); positive regulation of integrin-mediated signaling pathway (4)
